Organism: Drosophila melanogaster
Source: Gene Ontology annotations
Aspect: molecular function
Evidence codes: IBA biological aspect of ancestor; IEA electronic annotation; ISS sequence or structural similarity

Genes annotated directly (1):
- KdelR (KDEL receptor): enables, IEA; IBA; ISS PMID:24204897

GO term: ER lumen protein retrieval receptor activity
Binding to an endoplasmic reticulum (ER) retention sequence, a short stretch of amino acids found in a protein that acts as a signal to retain the protein within the ER.
Identifier: GO:0046923
Synonyms: endoplasmic reticulum retention sequence binding
Parent terms: is a signal sequence receptor activity
